Compound: ACY-957
Species: Homo sapiens
Database: Probes & Drugs

Targets (4):
- NCOR2 (nuclear receptor corepressor 2): cellular pActivity 6.0
- HDAC1 (histone deacetylase 1): biochemical pActivity 8.28
- HDAC3 (histone deacetylase 3): biochemical pActivity 6.94
- HDAC2 (histone deacetylase 2): biochemical pActivity 7.82; cellular pActivity 7.58
